zinc ion import into mitochondrion (GO:0140917)
Homo sapiens, miEAA, GO Annotations indirect mature

microRNAs (9):
- hsa-miR-4731-5p
- hsa-miR-619-5p
- hsa-miR-5589-5p
- hsa-miR-6506-5p
- hsa-miR-335-5p
- hsa-miR-6511b-5p
- hsa-miR-6811-5p
- hsa-miR-6807-5p
- hsa-miR-5089-5p
